uterine luminal fluid
Homo sapiens, Harmonizome dataset TISSUES Text-mining Tissue Protein Expression Evidence Scores

At the time of oestrus the rat uterus accumulates intraluminal fluid. This fluid engorgement occurs in many species, especially in rodents. The fluid is secreted by the endometrium and oviduct and is retained in the uterus by the high degree of muscle tone at the cervix and uterotubal junction. (BRENDA Tissue and Enzyme Source Ontology, BTO_0004527)

Set type: tissue
Association: protein-tissue associations from automated text-mining of biomedical literature
Measurement: association by text-mining

Genes (85):
- SLC38A11 (solute carrier family 38 member 11)
- TRIP12 (thyroid hormone receptor interactor 12)
- USP1 (ubiquitin specific peptidase 1)
- NXPH3 (neurexophilin 3)
- SLC38A7 (solute carrier family 38 member 7)
- TINAGL1 (tubulointerstitial nephritis antigen like 1)
- NCDN (neurochondrin)
- BCAS2 (BCAS2 pre-mRNA processing factor)
- SLC1A4 (solute carrier family 1 member 4)
- LGMN (legumain)
- PAEP (progestagen associated endometrial protein)
- SLC7A2 (solute carrier family 7 member 2)
- NPNT (nephronectin)
- IGF1 (insulin like growth factor 1)
- SLC7A8 (solute carrier family 7 member 8)
- ABCD2 (ATP binding cassette subfamily D member 2)
- LTF (lactotransferrin)
- LPAR4 (lysophosphatidic acid receptor 4)
- DNA2 (DNA replication helicase/nuclease 2)
- CST6 (cystatin E/M)
- SLC7A6 (solute carrier family 7 member 6)
- MUC13 (mucin 13, cell surface associated)
- SLC7A1 (solute carrier family 7 member 1)
- GDI2 (GDP dissociation inhibitor 2)
- SLC7A4 (solute carrier family 7 member 4)
- SLC43A2 (solute carrier family 43 member 2)
- TIMP2 (TIMP metallopeptidase inhibitor 2)
- SLPI (secretory leukocyte peptidase inhibitor)
- BRS3 (bombesin receptor subtype 3)
- NMBR (neuromedin B receptor)
- NR2C2 (nuclear receptor subfamily 2 group C member 2)
- SLC38A2 (solute carrier family 38 member 2)
- SERPINA4 (serpin family A member 4)
- ALDOA (aldolase, fructose-bisphosphate A)
- C3 (complement C3)
- PNP (purine nucleoside phosphorylase)
- OTP (orthopedia homeobox)
- SLC1A1 (solute carrier family 1 member 1)
- SLC7A5 (solute carrier family 7 member 5)
- LPAR2 (lysophosphatidic acid receptor 2)
- IGFBP2 (insulin like growth factor binding protein 2)
- NME3 (NME/NM23 nucleoside diphosphate kinase 3)
- NME4 (NME/NM23 nucleoside diphosphate kinase 4)
- AQP8 (aquaporin 8)
- IGFBP3 (insulin like growth factor binding protein 3)
- CSH1 (chorionic somatomammotropin hormone 1)
- APOA1 (apolipoprotein A1)
- SPAM1 (sperm adhesion molecule 1)
- CSH2 (chorionic somatomammotropin hormone 2)
- LIFR (LIF receptor subunit alpha)
- MBL2 (mannose binding lectin 2)
- RPTOR (regulatory associated protein of MTOR complex 1)
- PRDX1 (peroxiredoxin 1)
- MAGT1 (magnesium transporter 1)
- SLC1A5 (solute carrier family 1 member 5)
- GRPR (gastrin releasing peptide receptor)
- TPI1 (triosephosphate isomerase 1)
- STC1 (stanniocalcin 1)
- PLIN2 (perilipin 2)
- LDHC (lactate dehydrogenase C)
- ARSA (arylsulfatase A)
- PTAFR (platelet activating factor receptor)
- AQP5 (aquaporin 5)
- SCGB1A1 (secretoglobin family 1A member 1)
- PLIN1 (perilipin 1)
- CHRFAM7A (CHRNA7 (exons 5-10) and FAM7A (exons A-E) fusion)
- FGD1 (FYVE, RhoGEF and PH domain containing 1)
- EPX (eosinophil peroxidase)
- PTN (pleiotrophin)
- NME2 (NME/NM23 nucleoside diphosphate kinase 2)
- AQP3 (aquaporin 3 (Gill blood group))
- TAGLN (transgelin)
- PTGS2 (prostaglandin-endoperoxide synthase 2)
- LCAT (lecithin-cholesterol acyltransferase)
- TIMP3 (TIMP metallopeptidase inhibitor 3)
- PTGES (prostaglandin E synthase)
- LRP2 (LDL receptor related protein 2)
- RICTOR (RPTOR independent companion of MTOR complex 2)
- RPS6 (ribosomal protein S6)
- HSPA8 (heat shock protein family A (Hsp70) member 8)
- AQP1 (aquaporin 1 (Colton blood group))
- CD63 (CD63 molecule)
- LPO (lactoperoxidase)
- IDH2 (isocitrate dehydrogenase (NADP(+)) 2)
- EIF4EBP1 (eukaryotic translation initiation factor 4E binding protein 1)
